Organism: Mus musculus
Source: miEAA, GO Annotations indirect mature

microRNAs (14):
mmu-miR-136-5p, mmu-let-7b-5p, mmu-miR-181d-5p, mmu-miR-24-3p, mmu-miR-19b-3p, mmu-miR-149-5p, mmu-miR-15a-5p, mmu-miR-664-3p, mmu-miR-301b-3p, mmu-miR-181a-5p, mmu-miR-181c-5p, mmu-miR-384-3p, mmu-miR-181b-5p, mmu-miR-30e-5p

microRNA set: positive regulation of endoplasmic reticulum calcium ion concentration (GO:0032470)
